Organism: Xenopus tropicalis
Source: Alliance of Genome Resources disease annotations
Evidence codes: IEA electronic annotation

Associated genes (4):
- npc1 (NPC intracellular cholesterol transporter 1): implicated via orthology, IEA based on NCR1 (Sce), Npc1 (Mmu), Npc1a (Dme), ncr-1 (Cel), ncr-2 (Cel
- npc1l1 (NPC1 like 1): implicated via orthology, IEA based on NCR1 (Sce), ncr-1 (Cel)
- npc2: implicated via orthology, IEA based on NPC2 (Hsa), Npc2 (Mmu), Npc2a (Dme), Npc2b (Dme)
- smpd1 (sphingomyelin phosphodiesterase 1): implicated via orthology, IEA based on SMPD1 (Hsa); IEA based on Smpd1 (Mmu)

Disease: Niemann-Pick disease
A sphingoliidosis characterized by the accumulation of the lipid sphingomyelin in lysosomes in cells.
Identifier: DOID:14504
Synonyms: lipoid histiocytosis; Niemann Pick diseases; sphingomyelinase deficiencies; sphingomyelinase deficiency; sphingomyelinase deficiency disease; sphingomyelin lipidosis
Parent terms: is a sphingolipidosis; is a non-Langerhans-cell histiocytosis
Child terms with annotated genes: Niemann-Pick disease type A (1); Niemann-Pick disease type B (1); Niemann-Pick disease type C1 (2); Niemann-Pick disease type C2 (1)
